# carboxylic acid catabolic process

Organism: Escherichia coli K-12
Source: Gene Ontology annotations
Aspect: biological process
Evidence codes: IEA electronic annotation

The chemical reactions and pathways resulting in the breakdown of carboxylic acids, any organic acid containing one or more carboxyl (-COOH) groups.

Genes annotated directly: involved in, IEA (4):
- gabT (4-aminobutyrate aminotransferase GabT)
- garK (glycerate 2-kinase 1)
- garR (tartronate semialdehyde reductase)
- glxK (glycerate 2-kinase 2)

Further genes annotated to more specific terms (179):
ygcQ, nanQ, hdhA, gcvH, tdcB, gcvP, prpB, paaE, metC, paaD, mhpC, astB, caiA, dsdA, agaI, hcaC, dfp, tdcD, prpD, idnK, csdA, ansB, sdaB, adiA, paaB,
hcaB, thiI, decR, prpR, astD, tesB, tdcG, cyuA, mhpA, hcaD, adhE, uxuA, dgoT, astA, glcB, aceF, garL, mhpF, nanE, glyA, uxuB, gadB, kdgK, gudX, frlA,
focA, paaK, garD, paaG, idnT, dgoK, ydiJ, hcaF, fixB, yagF, ulaD, dgoA, glsA, tnaA, caiD, ydjH, yciA, idnD, mhpE, gabD, patA, yibF, nanM, anmK, fadB,
nagA, kbl, paaZ, lpd, pta, yagE, acnB, fadK, fadI, kduI, sdaA, astE, gcvT, gabP, ykgF, aceE, ulaG, iscS, hcaE, abgA, iscU, nadC, sad, frc, tusA,
glcF, lhgD, dgoD, glcE, sufS, sgbH, paaX, yieK, uxaC, ldhA, yjhH, gcl, poxB, tynA, yidR, puuE, fadJ, cyuP, fadE, putA, idnO, dtd, dcuC, fadM, uxaA,
glaH, uxaB, paaF, murR, scpB, fadH, abgB, ydiR, paaJ, speA, glxR, yjhG, ulaF, ltaE, ttdA, hinT, oxc, acs, paaA, prpC, creC, nanK, feaB, yfcF, aspA,
astC, nagB, focB, fadD, ygcU, dadA, murQ, paaY, paaC, glsB, paaH, ulaE, mhpB, ydiO, glcD, ttdB, lgoD, fadA, nanY, patD, paaI, prpE, kduD, gadA, tdh,
aldA, nanA, gudD, mhpD

Identifier: GO:0046395
Synonyms: carboxylic acid breakdown; carboxylic acid catabolism; carboxylic acid degradation
Parent terms: is a carboxylic acid metabolic process; is a small molecule catabolic process
Child terms with annotated genes: sulfur amino acid catabolic process (10); aromatic amino acid catabolic process (5); N-acetylneuraminate catabolic process (10); aldaric acid catabolic process (8); L-ascorbic acid catabolic process (5); dicarboxylic acid catabolic process (14); monocarboxylic acid catabolic process (99); N-acetylmuramic acid catabolic process (2); proteinogenic amino acid catabolic process (47); non-proteinogenic amino acid catabolic process (11); fructoselysine catabolic process (1)
